Organism: Rattus norvegicus
Source: Gene Ontology annotations
Aspect: biological process
Evidence codes: ISO sequence orthology

Genes annotated directly (1):
- Mepce (methylphosphate capping enzyme): involved in, ISO

Further genes annotated to more specific terms (46):
- Tut1 (terminal uridylyl transferase 1, U6 snRNA-specific)
- Zcchc7 (zinc finger CCHC-type containing 7)
- Ell2l1 (elongation factor for RNA polymerase II 2 like 1)
- Ints9 (integrator complex subunit 9)
- Zc3h8 (zinc finger CCCH type containing 8)
- Exosc8 (exosome component 8)
- Exosc3 (exosome component 3)
- Ints14 (integrator complex subunit 14)
- Larp7 (La ribonucleoprotein 7, transcriptional regulator)
- Ell (elongation factor for RNA polymerase II)
- Snapc3 (small nuclear RNA activating complex, polypeptide 3)
- Ints12 (integrator complex subunit 12)
- Ints2 (integrator complex subunit 2)
- Dkc1 (dyskerin pseudouridine synthase 1)
- Ints10 (integrator complex subunit 10)
- Fto (FTO, alpha-ketoglutarate dependent dioxygenase)
- Mettl16 (methyltransferase 16, RNA N6-adenosine)
- Exosc2 (exosome component 2)
- Ints8 (integrator complex subunit 8)
- Ice2 (interactor of little elongation complex ELL subunit 2)
- Polr3b (RNA polymerase III subunit B)
- Snapc4 (small nuclear RNA activating complex, polypeptide 4)
- Mettl4 (methyltransferase 4, N6-adenosine)
- Ints6 (integrator complex subunit 6)
- Rpap2 (RNA polymerase II associated protein 2)
- Rbm7 (RNA binding motif protein 7)
- Ints4 (integrator complex subunit 4)
- Ints11 (integrator complex subunit 11)
- Ints3 (integrator complex subunit 3)
- Nop10 (NOP10 ribonucleoprotein)
- Exosc9 (exosome component 9)
- Ell3 (elongation factor for RNA polymerase II 3)
- Uspl1 (ubiquitin specific peptidase like 1)
- Ints1 (integrator complex subunit 1)
- Usb1
- Exosc4 (exosome component 4)
- Ell2 (elongation factor for RNA polymerase II 2)
- Exosc10 (exosome component 10)
- Snapc2 (small nuclear RNA activating complex, polypeptide 2)
- Ints13 (integrator complex subunit 13)
- Nop10l1 (NOP10 ribonucleoprotein like 1)
- Ice1 (interactor of little elongation complex ELL subunit 1)
- Toe1 (target of EGR1, exonuclease)
- Exosc6 (exosome component 6)
- Ints7 (integrator complex subunit 7)
- Ints5 (integrator complex subunit 5)

GO term: snRNA metabolic process
The chemical reactions and pathways involving snRNA, small nuclear RNA, any of various low-molecular-mass RNA molecules found in the eukaryotic nucleus as components of the small nuclear ribonucleoprotein.
Identifier: GO:0016073
Synonyms: snRNA metabolism
Parent terms: is a RNA metabolic process
Child terms with annotated genes: snRNA transcription (13); snRNA catabolic process (3); snRNA processing (31)
